lymphocyte activation (GO:0046649)
Mus musculus, miEAA, GO Annotations indirect mature

microRNAs (9):
mmu-miR-149-5p, mmu-miR-1896, mmu-miR-1930-5p, mmu-miR-3064-5p, mmu-miR-3085-3p, mmu-miR-343, mmu-miR-3473c, mmu-miR-34b-5p, mmu-miR-760-3p
